# peptidyl-dipeptidase inhibitor activity

Organism: Sus scrofa
Source: Gene Ontology annotations
Aspect: molecular function
Evidence codes: IEA electronic annotation

Binds to and stops, prevents or reduces the activity of a peptidyl-dipeptidase. Peptidyl-dipeptidase activity catalyzes the release of C-terminal dipeptides from a polypeptide chain.

Genes annotated directly (1):
- GPC3 (glypican 3): enables, IEA

Identifier: GO:0060422
Parent terms: is a peptidase inhibitor activity
